IVNS1ABP (influenza virus NS1A binding protein) (part 2 of 2)
Homo sapiens, TFLink, small- and large-scale evidence

Targets, continued:
MTHFR, MTHFS, MTHFSD, MTIF2, MTLN, MTMR11, MTMR12, MTMR2, MTMR3, MTMR4, MTMR9, MTNAP1, MTO1, MTOR, MTPAP, MTRES1, MTREX, MTRF1L, MTRFR, MTRR, MTSS2, MTURN, MTUS1, MTX1, MTX3,
MUC5AC, MUTYH, MVD, MVK, MVP, MXD1, MXI1, MXRA7, MYADM, MYBBP1A, MYBL1, MYC, MYCBP, MYCBP2, MYCBPAP, MYD88, MYEOV, MYG1, MYH9, MYL12A, MYL12B, MYL6, MYL6B, MYLK, MYNN,
MYO10, MYO15B, MYO18A, MYO19, MYO1B, MYO1C, MYO1E, MYO6, MYO9A, MYOF, MYPOP, MZT1, MZT2A, N4BP1, N4BP2, N4BP2L2, NAA15, NAA16, NAA20, NAA25, NAA30, NAA35, NAA38, NAA40, NAA50,
NAA80, NAAA, NAALADL2, NAB1, NAB2, NABP2, NACA, NACC2, NADK, NADK2, NAE1, NAGA, NAGK, NAGLU, NAGPA, NAIF1, NALCN, NALF1, NALF2, NAMPT, NANOS1, NANS, NAP1L1, NAP1L4, NAPA,
NAPB, NAPEPLD, NARS1, NARS2, NAT8, NAT9, NAV1, NBEA, NBEAL1, NBN, NBPF1, NBPF11, NBPF12, NBPF19, NBPF3, NBR1, NCAPD2, NCAPD3, NCAPG, NCBP1, NCBP3, NCEH1, NCK1, NCOA2, NCOA3,
NCOA4, NCOA5, NCOA7, NCOR1, NCOR2, NCS1, NCSTN, NDC1, NDE1, NDEL1, NDFIP1, NDOR1, NDRG1, NDRG4, NDST1, NDST2, NDST3, NDUFA10, NDUFA12, NDUFA2, NDUFA3, NDUFA5, NDUFA6, NDUFA8, NDUFA9,
NDUFAF1, NDUFAF2, NDUFAF3, NDUFAF4, NDUFAF5, NDUFAF6, NDUFAF7, NDUFB1, NDUFB10, NDUFB2, NDUFB3, NDUFB4, NDUFB5, NDUFB8, NDUFC1, NDUFC2, NDUFC2-KCTD14, NDUFS3, NDUFS4, NDUFS6, NDUFS8, NDUFV1, NDUFV2, NDUFV3, NEBL,
NECAB3, NECAP1, NECAP2, NECTIN2, NECTIN3, NEDD4, NEDD4L, NEDD8, NEDD8-MDP1, NEDD9, NEIL1, NEIL2, NEK2, NEK5, NEK6, NEK7, NEK8, NEK9, NELFA, NELFB, NEMF, NEMP1, NET1, NETO2, NEU1,
NEURL1B, NEXN, NF1, NF2, NFAT5, NFATC2, NFATC3, NFE2, NFE2L1, NFE2L2, NFE2L3, NFIA, NFIB, NFIC, NFIL3, NFIX, NFKB1, NFKB2, NFKBIA, NFKBIB, NFKBID, NFKBIE, NFKBIL1, NFKBIZ, NFS1,
NFU1, NFYA, NFYB, NGDN, NGLY1, NGRN, NHERF2, NHS, NHSL1, NIBAN2, NIF3L1, NIFK, NINL, NIP7, NIPA1, NIPAL1, NIPAL3, NIPBL, NIPSNAP2, NIT1, NIT2, NKAIN2, NKAP, NKAPD1, NKIRAS1,
NKTR, NLE1, NLGN1, NLN, NLRC5, NME1, NME2, NME3, NME4, NME7, NME9, NMNAT1, NMRAL1, NMT1, NMT2, NNMT, NOA1, NOAZFP, NOB1, NOC2L, NOC3L, NOC4L, NOCT, NOG, NOL10,
NOL11, NOL3, NOL4L, NOL8, NOLC1, NOM1, NONO, NOP10, NOP14, NOP16, NOP2, NOP53, NOP56, NOP58, NOP9, NOS1AP, NOSIP, NOTCH1, NOTCH2NLA, NOTUM, NOVA1, NOX5, NOXA1, NOXO1, NPAS2,
NPAT, NPC1, NPC2, NPEPL1, NPEPPS, NPHP3, NPLOC4, NPM1, NPR1, NPR3, NPRL3, NPTN, NPTX1, NPTXR, NPW, NQO1, NQO2, NR0B1, NR1D1, NR1D2, NR1H2, NR1H3, NR2C1, NR2C2, NR2F1,
NR2F2, NR2F6, NR3C1, NR3C2, NR4A1, NR4A2, NR4A3, NR6A1, NRARP, NRBP1, NRBP2, NRDC, NREP, NRG1, NRG2, NRG4, NRIP1, NRP1, NRP2, NRSN2, NRTN, NRXN3, NSD1, NSD3, NSFL1C,
NSG2, NSL1, NSMAF, NSMCE1, NSMCE2, NSMCE3, NSMCE4A, NSMF, NSRP1, NSUN4, NSUN5, NSUN6, NT5C, NT5C2, NT5C3A, NT5C3B, NT5DC1, NT5DC2, NT5DC3, NT5E, NTAN1, NTHL1, NTMT1, NTN4, NTNG2,
NTRK3, NUB1, NUBPL, NUCB2, NUDCD1, NUDCD2, NUDCD3, NUDT1, NUDT15, NUDT17, NUDT2, NUDT21, NUDT4, NUDT4B, NUDT8, NUDT9, NUF2, NUFIP2, NUMB, NUMBL, NUP107, NUP133, NUP153, NUP188, NUP205,
NUP35, NUP37, NUP42, NUP43, NUP54, NUP62, NUP85, NUP88, NUP98, NUPR1, NUS1, NUSAP1, NUTF2, NUTM1, NXN, NXNL2, NXT1, NYAP1, OARD1, OAT, OAZ2, OAZ3, OBI1, OBSL1, OCC1,
OCEL1, OCIAD1, OCIAD2, ODAD1, ODAD4, ODF2, ODR4, OFD1, OGA, OGDH, OGFOD1, OGFOD2, OGFOD3, OGFRL1, OGG1, OGT, OIP5, OLA1, OLFML2B, OMA1, ONECUT1, OPA1, OPN3, ORAI1, ORAI3,
ORC1, ORC2, ORC3, ORC4, ORC5, ORC6, ORMDL1, OSBP2, OSBPL10, OSBPL11, OSBPL1A, OSBPL3, OSBPL6, OSBPL8, OSBPL9, OSCAR, OSER1, OSGEP, OSGEPL1, OSGIN1, OSGIN2, OSMR, OSR2, OSTM1, OTUB1,
OTUD1, OTUD4, OTUD5, OTX1, OVOL2, OXA1L, OXLD1, OXNAD1, OXR1, OXSM, OXSR1, P2RX5, P2RY1, P3H1, P3H2, P3H3, P3H4, P4HA2, P4HB, PA2G4, PAAF1, PAAT, PABIR1, PABPC1, PABPC4,
PABPN1, PACC1, PACS1, PACS2, PADI1, PAFAH1B1, PAFAH1B2, PAFAH1B3, PAICS, PAIP1, PAIP2, PAIP2B, PAK2, PAK4, PALB2, PALLD, PALM, PALMD, PALS1, PAM, PAM16, PANK1, PANK2, PANK3, PANO1,
PAPOLA, PAPOLG, PAPPA, PAQR3, PAQR4, PAQR5, PAQR9, PARD3, PARD6A, PARD6B, PARK7, PARN, PARP1, PARP10, PARP12, PARP14, PARP2, PARP3, PARP4, PARP6, PARP9, PARPBP, PARVA, PARVB, PATL2,
PATZ1, PAWR, PAX2, PAX8, PAXBP1, PAXIP1, PBK, PBLD, PBRM1, PBX1, PBX3, PCBD1, PCBP1, PCBP2, PCBP4, PCCA, PCDH1, PCDH7, PCDH9, PCDHAC1, PCDHAC2, PCDHGA10, PCDHGA7, PCED1A, PCED1B,
PCF11, PCGF1, PCGF5, PCID2, PCIF1, PCLAF, PCLO, PCM1, PCMT1, PCMTD1, PCNA, PCNP, PCNT, PCNX1, PCNX2, PCNX3, PCOLCE, PCOLCE2, PCSK5, PCTP, PCYOX1, PCYT1A, PDAP1, PDCD10, PDCD11,
PDCD2L, PDCD4, PDCD5, PDCD6, PDCD6IP, PDCL3, PDE10A, PDE11A, PDE12, PDE3A, PDE3B, PDE4A, PDE4B, PDE4D, PDE5A, PDE6D, PDE7A, PDE7B, PDE8A, PDE8B, PDGFA, PDGFC, PDGFD, PDGFRA, PDGFRL,
PDHB, PDIA4, PDIA6, PDIK1L, PDK1, PDK2, PDK4, PDLIM2, PDLIM5, PDP2, PDPK1, PDRG1, PDXDC1, PDXK, PDZD8, PDZD9, PEAK1, PEBP4, PECR, PEDS1, PEDS1-UBE2V1, PEG10, PELI3, PELO, PELP1,
PER1, PER2, PERM1, PERP, PET117, PEX1, PEX10, PEX11A, PEX11B, PEX13, PEX16, PEX2, PEX26, PEX3, PEX39, PEX5, PEX6, PFAS, PFDN2, PFDN4, PFKFB2, PFKFB4, PFKL, PFKM, PFKP,
PFN1, PFN2, PFN4, PGAM1, PGAM5, PGAP1, PGAP2, PGAP4, PGBD2, PGBD4, PGD, PGGHG, PGGT1B, PGK1, PGLS, PGM1, PGM2, PGP, PGRMC2, PGS1, PHACTR2, PHACTR4, PHB1, PHC1, PHC2,
PHF10, PHF11, PHF12, PHF13, PHF14, PHF19, PHF2, PHF20, PHF20L1, PHF21A, PHF21B, PHF23, PHF3, PHF6, PHF8, PHIP, PHKA1, PHKB, PHLDA1, PHLDA3, PHLDB1, PHLDB2, PHLDB3, PHLPP2, PHOSPHO1,
PHOSPHO2, PHPT1, PHTF1, PHTF2, PHYH, PHYHIP, PHYKPL, PI4KB, PIANP, PIAS1, PIAS2, PIAS3, PIBF1, PIDD1, PIERCE1, PIERCE2, PIEZO1, PIF1, PIGA, PIGF, PIGH, PIGK, PIGL, PIGO, PIGP,
PIGT, PIGV, PIH1D1, PIH1D2, PIK3C2A, PIK3C2B, PIK3CA, PIK3CB, PIK3CD, PIK3R1, PIK3R2, PIK3R3, PIKFYVE, PIM1, PIM3, PINX1, PIP4P1, PIP5K1A, PIPOX, PISD, PITPNA, PITPNB, PITPNC1, PITPNM1, PITPNM2,
PITPNM3, PITX1, PIWIL4, PJA2, PKD1L2, PKD2, PKDCC, PKIG, PKM, PKMYT1, PKN2, PKP2, PKP3, PKP4, PLA2G12A, PLA2G15, PLAC8, PLAGL2, PLAU, PLAUR, PLBD2, PLCB1, PLCB4, PLCD3, PLCH1,
PLCL2, PLCXD2, PLD3, PLEC, PLEKHA3, PLEKHA4, PLEKHA5, PLEKHA6, PLEKHA7, PLEKHA8, PLEKHB2, PLEKHF2, PLEKHG2, PLEKHG3, PLEKHG5, PLEKHH1, PLEKHH2, PLEKHH3, PLEKHJ1, PLEKHM3, PLEKHN1, PLGRKT, PLK2, PLK3, PLLP,
PLOD2, PLOD3, PLPBP, PLPP3, PLPP5, PLPP6, PLS1, PLS3, PLSCR2, PLSCR3, PLTP, PLXDC1, PLXNB2, PMAIP1, PMEL, PMEPA1, PML, PMM2, PMP22, PMPCA, PMPCB, PMS1, PMS2, PMVK, PNCK,
PNISR, PNKP, PNMA1, PNN, PNO1, PNP, PNPLA2, PNPLA8, PNPO, PNPT1, PNRC1, POC1B, POC1B-GALNT4, POC5, POFUT1, POFUT2, POFUT3, POFUT4, POGK, POGLUT2, POGZ, POLA2, POLD1, POLD2, POLDIP3,
POLE3, POLG, POLG2, POLH, POLK, POLL, POLM, POLN, POLR1A, POLR1B, POLR1C, POLR1D, POLR1E, POLR2A, POLR2B, POLR2C, POLR2D, POLR2E, POLR2G, POLR2H, POLR2I, POLR2J, POLR2K, POLR2M, POLR3B,
POLR3C, POLR3D, POLR3E, POLR3F, POLR3G, POLR3GL, POLR3K, POLRMT, POM121, POM121C, POMT2, POMZP3, PON2, PON3, POP1, POP4, POP5, POP7, POPDC1, POPDC3, POR, POT1, POU2F1, POU2F2, POU6F1,
PPA1, PPA2, PPARG, PPARGC1A, PPAT, PPCDC, PPCS, PPEF1, PPFIA1, PPFIA3, PPFIBP1, PPHLN1, PPIA, PPIB, PPIC, PPID, PPIF, PPIG, PPIH, PPIL3, PPM1A, PPM1B, PPM1D, PPM1E, PPM1G,
PPM1H, PPM1K, PPM1L, PPM1M, PPM1N, PPME1, PPP1CB, PPP1CC, PPP1R10, PPP1R11, PPP1R12A, PPP1R12B, PPP1R12C, PPP1R13B, PPP1R14A, PPP1R14B, PPP1R15A, PPP1R15B, PPP1R16A, PPP1R18, PPP1R35, PPP1R3B, PPP1R3C, PPP1R3D, PPP1R3E,
PPP1R8, PPP1R9A, PPP1R9B, PPP2CA, PPP2CB, PPP2R1A, PPP2R1B, PPP2R2A, PPP2R2C, PPP2R2D, PPP2R3B, PPP2R3C, PPP2R5A, PPP2R5B, PPP2R5E, PPP3CA, PPP3CC, PPP3R1, PPP4C, PPP4R1, PPP4R2, PPP4R3A, PPP4R3B, PPP5D1P, PPP6C,
PPP6R1, PPRC1, PPT1, PPT2, PPTC7, PPWD1, PRADC1, PRAF2, PRC1, PRCC, PRCP, PRDM1, PRDM10, PRDM16, PRDM6, PRDX1, PRDX4, PRDX5, PRDX6, PREB, PRELID1, PREP, PREPL, PRICKLE1, PRIMPOL,
PRKAA1, PRKAB1, PRKAB2, PRKACA, PRKACB, PRKAG1, PRKAG2, PRKAR1A, PRKAR2A, PRKCA, PRKCD, PRKCE, PRKCI, PRKD1, PRKD2, PRKD3, PRKDC, PRKRIP1, PRMT1, PRMT2IP, PRMT3, PRMT5, PRMT7, PRMT9, PROCA1,
PROCR, PROKR1, PRORP, PROS1, PROSER1, PROSER3, PRP4K, PRPF3, PRPF38A, PRPF38B, PRPF39, PRPF40A, PRPF40B, PRPF8, PRPH, PRPS1, PRPSAP1, PRPSAP2, PRR11, PRR13, PRR15, PRR16, PRR19, PRR3, PRR5,
PRR7, PRRC2A, PRRG2, PRRT1, PRRT1B, PRRT2, PRRT4, PRSS12, PRSS23, PRSS35, PRUNE1, PRXL2C, PSAP, PSCA, PSD3, PSD4, PSENEN, PSIP1, PSMA1, PSMA2, PSMA3, PSMA4, PSMA5, PSMA6, PSMA7,
PSMB1, PSMB10, PSMB3, PSMB5, PSMB6, PSMB9, PSMC1, PSMC2, PSMC3IP, PSMC4, PSMC5, PSMD10, PSMD11, PSMD12, PSMD14, PSMD3, PSMD4, PSMD5, PSMD8, PSMD9, PSME1, PSME2, PSME3, PSME3IP1, PSMF1,
PSMG1, PSMG2, PSMG3, PSMG4, PSPH, PSTK, PTAR1, PTBP2, PTBP3, PTCD1, PTCD3, PTCH1, PTDSS1, PTGES, PTGES2, PTGES3, PTGES3L, PTGR1, PTGR2, PTGR3, PTGS2, PTHLH, PTK2, PTK2B, PTMA,
PTOV1, PTP4A1, PTP4A2, PTPA, PTPMT1, PTPN1, PTPN11, PTPN12, PTPN13, PTPN14, PTPN18, PTPN2, PTPN23, PTPN4, PTPN6, PTPN7, PTPRA, PTPRD, PTPRH, PTPRJ, PTPRK, PTPRM, PTRH1, PTRH2, PTRHD1,
PUM1, PUM2, PUM3, PURA, PURB, PUS1, PUS10, PUS7, PUS7L, PVR, PWP1, PWWP2A, PXMP2, PXYLP1, PYCR2, PYCR3, PYGB, PYGL, QKI, QNG1, QRICH1, QRSL1, QSOX1, QTMAN, QTRT1,
QTRT2, R3HDM1, R3HDM2, RAB10, RAB11A, RAB11B, RAB11FIP2, RAB11FIP3, RAB12, RAB13, RAB18, RAB1A, RAB21, RAB22A, RAB24, RAB26, RAB27A, RAB27B, RAB28, RAB2A, RAB2B, RAB30, RAB32, RAB33B, RAB34,
RAB35, RAB37, RAB3D, RAB3GAP2, RAB3IL1, RAB40B, RAB40C, RAB4B, RAB5A, RAB5B, RAB5C, RAB5IF, RAB6A, RAB8A, RAB8B, RABAC1, RABEP2, RABEPK, RABGAP1, RABGAP1L, RABGEF1, RABGGTA, RABGGTB, RABIF, RABL3,
RABL6, RAC1, RAC3, RACGAP1, RACK1, RAD17, RAD18, RAD21, RAD21L1, RAD23B, RAD50, RAD51AP1, RAD51C, RAD51D, RAD52, RAD54B, RAD54L, RAD9A, RAD9B, RADIL, RAF1, RAG2, RAI1, RAI14, RALBP1,
RALGAPA1, RALGAPA2, RALGAPB, RALGDS, RALGPS2, RALY, RAMAC, RAN, RANBP10, RANBP2, RANBP3, RANBP6, RANBP9, RANGAP1, RAP1B, RAP1GDS1, RAP2A, RAP2B, RAP2C, RAPGEF2, RAPGEF5, RAPGEF6, RAPH1, RARA, RARB,
RARG, RARS1, RARS2, RASA1, RASAL2, RASGEF1C, RASGRP3, RASSF1, RASSF10, RASSF2, RASSF3, RASSF9, RAVER1, RAVER2, RB1CC1, RBAK, RBAK-RBAKDN, RBBP5, RBBP6, RBBP8, RBBP9, RBCK1, RBFOX2, RBIS, RBKS,
RBL1, RBM12, RBM12B, RBM15B, RBM18, RBM20, RBM22, RBM23, RBM24, RBM25, RBM27, RBM4, RBM42, RBM45, RBM47, RBM48, RBM4B, RBM6, RBM8A, RBMS1, RBMS3, RBPJ, RBPMS, RBSN, RBX1,
RC3H1, RC3H2, RCAN1, RCAN3, RCC1, RCC2, RCCD1, RCHY1, RCL1, RCN1, RCN2, RCOR3, RDH10, RDH12, RDH14, RDH5, RDM1, RDX, RECK, RECQL, RECQL4, RECQL5, REEP4, REEP5, RELA,
RELL1, RELL2, RELT, REPIN1, REPS1, RERE, RERG, RESF1, RETREG1, RETREG2, RETREG3, RETSAT, REV1, REV3L, REXO2, REXO4, REXO5, RFC1, RFC2, RFC3, RFC4, RFC5, RFESD, RFFL, RFK,
RFLNA, RFNG, RFWD3, RFX3, RFX7, RGL1, RGL2, RGMA, RGMB, RGS1, RGS12, RGS14, RGS2, RGS20, RGS3, RGS5, RGS9, RGS9BP, RHBDD1, RHBDD2, RHBDD3, RHBDF1, RHBDF2, RHBDL3, RHEB,
RHOA, RHOB, RHOBTB1, RHOBTB2, RHOBTB3, RHOC, RHOF, RHOH, RHOQ, RHOT2, RHOV, RHPN2, RIC1, RIC8A, RICTOR, RIDA, RIF1, RIGI, RILP, RILPL1, RIMKLB, RIN2, RIOK2, RIOK3, RIOX1,
RIOX2, RIPK1, RIPK2, RIPOR1, RLF, RLIG1, RMDN1, RMDN3, RMI1, RMND1, RMND5A, RMND5B, RMP64, RNASE11, RNASE4, RNASEH1, RNASEH2A, RNASEH2C, RNASEL, RND1, RND3, RNF10, RNF103, RNF11, RNF113A,
RNF115, RNF13, RNF130, RNF135, RNF139, RNF14, RNF141, RNF144B, RNF145, RNF146, RNF149, RNF151, RNF166, RNF167, RNF168, RNF169, RNF170, RNF181, RNF187, RNF19A, RNF19B, RNF20, RNF207, RNF213, RNF216,
RNF217, RNF223, RNF227, RNF24, RNF31, RNF34, RNF38, RNF4, RNF40, RNF43, RNF44, RNF6, RNF7, RNFT1, RNFT2, RNGTT, RNH1, RNMT, RNPEP, RNPEPL1, RNPS1, RO60, ROBO1, ROCK1, ROCK2,
ROMO1, ROPN1L, ROR1, RP1, RP9, RPA3, RPAIN, RPAP2, RPAP3, RPF2, RPGRIP1L, RPIA, RPL10A, RPL11, RPL13, RPL13A, RPL14, RPL15, RPL18, RPL18A, RPL21, RPL22, RPL22L1, RPL23, RPL23A,
RPL24, RPL26, RPL26L1, RPL27, RPL27A, RPL28, RPL3, RPL30, RPL31, RPL32, RPL34, RPL35, RPL36, RPL36AL, RPL37, RPL37A, RPL39, RPL3L, RPL4, RPL41, RPL5, RPL6, RPL7, RPL7A, RPL8,
RPL9, RPLP0, RPLP1, RPLP2, RPN1, RPN2, RPP14, RPP25L, RPP38, RPRD1B, RPS11, RPS12, RPS13, RPS14, RPS15A, RPS16, RPS17, RPS18, RPS19, RPS19BP1, RPS23, RPS25, RPS26, RPS27, RPS27A,
RPS27L, RPS28, RPS29, RPS3, RPS3A, RPS4X, RPS5, RPS6, RPS6KA1, RPS6KA3, RPS6KA5, RPS6KB1, RPS6KC1, RPS8, RPTOR, RPUSD2, RPUSD3, RPUSD4, RRAGA, RRAGC, RRAS, RRAS2, RRBP1, RREB1, RRM2,
RRM2B, RRP1, RRP12, RRP9, RSAD1, RSAD2, RSBN1L, RSF1, RSL1D1, RSL24D1, RSPH3, RSPO3, RSPRY1, RSRC1, RSRC2, RSRP1, RSU1, RTEL1, RTF2, RTL10, RTL8C, RTN2, RTN3, RTN4, RTN4IP1,
RTN4RL2, RTTN, RUBCN, RUFY1, RUFY2, RUMY1, RUNDC1, RUNDC3B, RUNX1, RUSC1, RUSF1, RUVBL2, RWDD1, RWDD4, RXYLT1, RYK, S100A1, S100A10, S100A11, S100A13, S100A16, S100A2, S100A3, S100A4, S100A6,
S100PBP, SACK1D, SACK1E, SACK1G, SACK1H, SACM1L, SAE1, SAFB, SAFB2, SAMD11, SAMD13, SAMD14, SAMD15, SAMD4A, SAMD4B, SAMD5, SAMD8, SAMHD1, SAMM50, SAMTOR, SANBR, SAP30, SAP30BP, SAPCD2, SAR1B,
SARAF, SARM1, SARS2, SART3, SAT1, SATB2, SAV1, SAXO1, SAXO2, SBDS, SBF2, SBNO1, SBNO2, SCAF1, SCAF11, SCAMP1, SCAMP2, SCAMP3, SCAMP5, SCAND3, SCAPER, SCARF2, SCG5, SCLT1, SCLY,
SCMH1, SCML2, SCN1B, SCNM1, SCNN1A, SCO1, SCO2, SCOC, SCP2, SCRIB, SCRN2, SCRT1, SCYL2, SCYL3, SDC1, SDCBP, SDCBP2, SDCCAG8, SDF2L1, SDHA, SDHAF1, SDHAF3, SDHD, SDK2, SDR39U1,
SDSL, SEC11A, SEC11C, SEC13, SEC14L1, SEC14L5, SEC16A, SEC22A, SEC22C, SEC23A, SEC23B, SEC23IP, SEC24A, SEC24B, SEC24D, SEC31A, SEC61A2, SEC61B, SEC61G, SEC62, SEC63, SECISBP2, SECISBP2L, SECTM1, SEH1L,
SELENOF, SELENOH, SELENOI, SELENOK, SELENOM, SELENOS, SELENOT, SELENOW, SEMA3C, SEMA3E, SEMA4B, SEMA4C, SEMA5B, SEMA6A, SENP3, SENP3-EIF4A1, SENP8, SEPHS1, SEPSECS, SEPTIN1, SEPTIN10, SEPTIN11, SEPTIN2, SEPTIN7, SEPTIN8,
SEPTIN9, SERBP1, SERGEF, SERINC5, SERP1, SERPINB1, SERPINB9, SERPINE1, SERPINE2, SERPINF1, SERPINH1, SERPINI1, SERTAD1, SERTAD2, SERTAD3, SESN1, SESN2, SET, SETD1B, SETD2, SETD3, SETD5, SETD6, SETD7, SETD9,
SETDB1, SETDB2, SETX, SF1, SF3A2, SF3A3, SF3B1, SF3B2, SF3B3, SF3B6, SFI1, SFMBT1, SFN, SFPQ, SFR1, SFRP4, SFSWAP, SFT2D3, SFXN2, SFXN5, SGCE, SGF29, SGK1, SGK3, SGMS1,
SGMS2, SGO1, SGO2, SGSH, SGSM2, SGTA, SGTB, SH2B1, SH2D5, SH2D6, SH3BGR, SH3BGRL, SH3BP4, SH3BP5, SH3BP5L, SH3GLB2, SH3KBP1, SH3RF1, SH3RF2, SH3TC1, SHARPIN, SHBG, SHC1, SHC4, SHCBP1,
SHH, SHISA5, SHLD1, SHLD2, SHLD3, SHMT1, SHOC2, SHOX2, SHPRH, SHROOM3, SHTN1, SIAH2, SIGIRR, SIGMAR1, SIK2, SIKE1, SIL1, SIN3A, SINHCAF, SIPA1L3, SIRAL1, SIRT2, SIRT5, SIRT7, SIX4,
SIX5, SKA2, SKAP2, SKI, SKIC3, SKIDA1, SKIL, SKP1, SKP2, SLAIN2, SLC11A2, SLC12A2, SLC12A4, SLC12A7, SLC12A9, SLC15A4, SLC16A1, SLC16A13, SLC16A3, SLC16A5, SLC16A6, SLC17A5, SLC19A1, SLC19A2, SLC1A1,
SLC1A4, SLC1A5, SLC20A1, SLC20A2, SLC22A2, SLC22A23, SLC22A3, SLC22A4, SLC22A5, SLC23A2, SLC25A10, SLC25A11, SLC25A12, SLC25A13, SLC25A19, SLC25A21, SLC25A22, SLC25A23, SLC25A25, SLC25A28, SLC25A30, SLC25A32, SLC25A33, SLC25A36, SLC25A37,
SLC25A39, SLC25A40, SLC25A5, SLC25A51, SLC26A1, SLC26A11, SLC26A2, SLC27A5, SLC27A6, SLC29A1, SLC2A1, SLC2A4, SLC2A4RG, SLC2A6, SLC2A8, SLC30A1, SLC30A5, SLC30A6, SLC30A7, SLC30A9, SLC31A1, SLC33A1, SLC35A3, SLC35A4, SLC35A5,
SLC35B1, SLC35B2, SLC35B3, SLC35B4, SLC35C1, SLC35D1, SLC35E1, SLC35E2A, SLC35F2, SLC35F3, SLC35F5, SLC35G6, SLC35H1, SLC36A1, SLC38A1, SLC38A10, SLC38A12, SLC38A2, SLC39A1, SLC39A10, SLC39A13, SLC39A14, SLC39A3, SLC39A9, SLC3A2,
SLC41A1, SLC41A2, SLC43A1, SLC43A2, SLC44A1, SLC45A3, SLC45A4, SLC46A3, SLC48A1, SLC4A1AP, SLC4A2, SLC4A7, SLC50A1, SLC52A2, SLC5A3, SLC5A6, SLC60A1, SLC60A2, SLC61A1, SLC66A2, SLC66A3, SLC6A15, SLC6A6, SLC6A8, SLC71A3P,
SLC75A1, SLC7A5, SLC7A6, SLC7A6OS, SLC7A7, SLC8B1, SLC9A1, SLC9A2, SLC9A5, SLC9D1, SLCO5A1, SLF1, SLF2, SLFN5, SLIRP, SLIRP-OT1, SLITRK5, SLMAP, SLTM, SLX4, SLX4IP, SMAD1, SMAD2, SMAD3, SMAD4,
SMAD5, SMAD6, SMAD7, SMAGP, SMAP1, SMAP2, SMARCA1, SMARCA2, SMARCA4, SMARCC1, SMARCC2, SMARCD1, SMARCD2, SMARCD3, SMC3, SMC4, SMC5, SMC6, SMCHD1, SMCR8, SMG1, SMG6, SMG7, SMG9, SMIM10L1,
SMIM12, SMIM13, SMIM14, SMIM15, SMIM26, SMIM29, SMIM36, SMIM5, SMIM8, SMKR1, SMO, SMPD1, SMPD3, SMU1, SMURF2, SMYD5, SNAP23, SNAP47, SNAPC3, SNAPC4, SNAPIN, SNCAIP, SND1, SNF8, SNRNP200,
SNRNP25, SNRNP27, SNRNP35, SNRNP48, SNRNP70, SNRPA, SNRPA1, SNRPB, SNRPE, SNRPF, SNRPG, SNTB2, SNU13, SNX1, SNX10, SNX11, SNX13, SNX14, SNX15, SNX16, SNX17, SNX21, SNX24, SNX3, SNX30,
SNX33, SNX5, SNX6, SNX7, SNX8, SOAT1, SOBP, SOCS2, SOCS3, SOCS4, SOCS5, SOCS6, SOD2, SON, SORBS3, SOS1, SOWAHC, SOWAHD, SOX12, SOX13, SOX2, SOX7, SOX9, SP1, SP110,
SP2, SP3, SP6, SP8, SP9, SPAAR, SPAG1, SPAG4, SPAG5, SPAG7, SPAG9, SPART, SPAST, SPATA1, SPATA17, SPATA2, SPATA20, SPATA32, SPATA33, SPATA4, SPATA7, SPATS2, SPATS2L, SPC25, SPCS1,
SPCS2, SPECC1, SPECC1L, SPEF2, SPEN, SPESP1, SPG11, SPG21, SPG7, SPHK1, SPHK2, SPICE1, SPIDR, SPIN2B, SPINT2, SPIRE1, SPIRE2, SPMIP4, SPNS1, SPNS2, SPOP, SPOPL, SPP1, SPPL2A, SPRED1,
SPRED2, SPRING, SPRTN, SPRY1, SPRY2, SPRYD3, SPRYD7, SPSB2, SPTAN1, SPTB, SPTBN1, SPTBN4, SPTLC1, SPTSSA, SPTY2D1, SPX, SQLE, SQSTM1, SRA1, SRC, SRCAP, SRCIN1, SREBF1, SREBF2, SREK1,
SRF, SRFBP1, SRGAP1, SRGAP2, SRGAP2B, SRGAP3, SRI, SRP14, SRP54, SRP68, SRP9, SRR, SRRM1, SRRM2, SRRM5, SRSF1, SRSF10, SRSF11, SRSF2, SRSF4, SRSF5, SRSF7, SRSF9, SRXN1, SS18,
SS18L2, SSB, SSBP1, SSBP2, SSBP3, SSBP4, SSH2, SSNA1, SSR1, SSR2, SSR4, SSTR5, SSU72, ST13, ST20, ST3GAL1, ST3GAL2, ST3GAL3, ST3GAL5, ST3GAL6, ST6GALNAC1, ST6GALNAC2, ST6GALNAC4, ST7, ST8SIA1,
ST8SIA4, ST8SIA6, STAG1, STAG2, STAM, STAM2, STARD3NL, STARD7, STAT1, STAT2, STAT3, STAT4, STAT5B, STAT6, STAU1, STBD1, STC2, STEAP1, STEAP1B, STEAP2, STEEP1, STIM1, STIM2, STIP1, STK10,
STK11, STK16, STK17A, STK17B, STK26, STK3, STK32C, STK35, STK36, STK38, STK4, STK40, STMP1, STN1, STOM, STOML1, STOML2, STOX1, STOX2, STPG1, STRADA, STRADB, STRBP, STRN, STT3A,
STT3B, STUB1, STUM, STX10, STX11, STX12, STX16, STX16-NPEPL1, STX17, STX1B, STX2, STX7, STX8, STXBP1, STXBP4, STXBP5, STYX, STYXL1, SUB1, SUCLA2, SUCLG1, SUCLG2, SUCO, SUDS3, SUGT1,
SULF2, SULT2B1, SULT6B1, SUMF2, SUMO1, SUMO2, SUN1, SUN2, SUOX, SUPT16H, SUPT20H, SUPT3H, SUPT4H1, SUPT5H, SUPT7L, SUPV3L1, SURF1, SURF2, SURF6, SUSD6, SUV39H2, SVIL, SVIP, SWT1, SYAP1,
SYBU, SYCE1L, SYCP2L, SYDE2, SYMPK, SYN2, SYNCRIP, SYNE1, SYNGR2, SYNGR3, SYNGR4, SYNJ1, SYNM, SYNPO, SYNRG, SYPL1, SYS1, SYS1-DBNDD2, SYT1, SYVN1, SZRD1, SZT2, TACC1, TACC3, TACO1,
TADA1, TADA2B, TADA3, TAF10, TAF12, TAF13, TAF15, TAF1C, TAF1D, TAF2, TAF5, TAF6L, TAF7, TAF9, TAFA2, TAFA5, TAFAZZIN, TAGLN2, TALDO1, TANC1, TANGO6, TAOK1, TAOK2, TAP2, TAPBP,
TAPT1, TARBP1, TARBP2, TARS1, TARS2, TASOR, TASOR2, TASP1, TATDN2, TATDN3, TAX1BP1, TAX1BP3, TBC1D10B, TBC1D12, TBC1D15, TBC1D16, TBC1D17, TBC1D19, TBC1D20, TBC1D23, TBC1D24, TBC1D31, TBC1D32, TBC1D4, TBC1D5,
TBC1D8, TBC1D9, TBCA, TBCB, TBCCD1, TBCE, TBCEL, TBK1, TBL1X, TBL1XR1, TBL3, TBP, TBX18, TBX2, TBX20, TBX3, TBX6, TBXAS1, TCAP, TCEA1, TCEA2, TCEANC, TCEANC2, TCERG1, TCF12,
TCF25, TCF7, TCF7L1, TCF7L2, TCFL5, TCHP, TCP1, TCP11L1, TCTA, TCTN3, TDG, TDP1, TDRD12, TDRD3, TDRKH, TEAD1, TEAD2, TEAD3, TEAD4, TECPR2, TECR, TEDC1, TEFM, TEN1, TENM2,
TENM3, TENM4, TENT4A, TENT5A, TENT5B, TEP1, TERF2, TERF2IP, TES, TESC, TET2, TET3, TEX14, TEX2, TEX38, TEX53, TEX55, TEX9, TFAM, TFAP2A, TFAP2C, TFAP4, TFB1M, TFCP2, TFE3,
TFIP11, TFPI2, TGDS, TGFA, TGFB1, TGFB2, TGFB3, TGFBI, TGFBRAP1, TGIF1, TGIF2, TGM2, TGOLN2, TGS1, THADA, THAP1, THAP10, THAP11, THAP12, THAP2, THAP4, THAP5, THAP6, THAP7, THAP8,
THBD, THBS1, THBS3, THBS4, THEM4, THEM6, THNSL1, THNSL2, THOC1, THOC2, THOC6, THOC7, THRAP3, THRB, THSD1, THSD4, THTPA, THUMPD1, THUMPD3, THYN1, TIA1, TIAL1, TIAM1, TICAM2, TICRR,
TIFA, TIGAR, TIGD2, TIGD4, TIGD5, TIGD6, TIMM17A, TIMM22, TIMM23, TIMM29, TIMM50, TIMM8B, TIMM9, TIMMDC1, TINAGL1, TINF2, TIPARP, TIPIN, TJP1, TK2, TKT, TLCD1, TLCD3A, TLCD4, TLCD4-RWDD3,
TLCD5, TLE1, TLE3, TLE4, TLE5, TLK1, TLK2, TLL1, TLL2, TLN1, TLN2, TM2D1, TM2D2, TM2D3, TM4SF1, TM4SF4, TM7SF2, TM9SF1, TM9SF3, TMA16, TMBIM4, TMBIM6, TMC1, TMC4, TMC7,
TMC8, TMCC1, TMCC2, TMCO1, TMCO6, TMED10, TMED2, TMED3, TMED4, TMED5, TMED7, TMED9, TMEM101, TMEM105, TMEM106B, TMEM106C, TMEM107, TMEM11, TMEM115, TMEM116, TMEM117, TMEM120B, TMEM123, TMEM126A, TMEM127,
TMEM131, TMEM132A, TMEM134, TMEM135, TMEM138, TMEM141, TMEM143, TMEM144, TMEM147, TMEM14C, TMEM150A, TMEM151A, TMEM160, TMEM165, TMEM167B, TMEM169, TMEM170A, TMEM175, TMEM179B, TMEM18, TMEM183A, TMEM184A, TMEM184B, TMEM184C, TMEM186,
TMEM200B, TMEM205, TMEM208, TMEM209, TMEM216, TMEM219, TMEM229A, TMEM230, TMEM242, TMEM243, TMEM248, TMEM254, TMEM258, TMEM259, TMEM260, TMEM263, TMEM35B, TMEM39A, TMEM43, TMEM44, TMEM45A, TMEM50A, TMEM50B, TMEM51, TMEM59,
TMEM60, TMEM63A, TMEM64, TMEM65, TMEM67, TMEM68, TMEM69, TMEM70, TMEM79, TMEM80, TMEM86A, TMEM87A, TMEM87B, TMEM8B, TMEM9, TMEM91, TMEM94, TMEM95, TMEM97, TMEM9B, TMOD3, TMPO, TMSB10, TMSB4X, TMTC2,
TMTC3, TMUB2, TMX1, TMX2, TMX4, TNFAIP1, TNFAIP2, TNFAIP3, TNFAIP8, TNFRSF10A, TNFRSF10B, TNFRSF10C, TNFRSF10D, TNFRSF11A, TNFRSF12A, TNFRSF1A, TNFRSF21, TNFSF13, TNFSF9, TNIP1, TNKS, TNKS2, TNNI3, TNNI3K, TNNT1,
TNPO1, TNPO2, TNPO3, TNRC6B, TNRC6C, TNS2, TNS3, TNS4, TOB1, TOB2, TOE1, TOM1L1, TOM1L2, TOMM20L, TOMM22, TOMM5, TOMM6, TOMM7, TOMM70, TONSL, TOP1, TOP1MT, TOP2A, TOP2B, TOP3A,
TOP6BL, TOR1A, TOR1AIP1, TOR3A, TOR4A, TOX4, TP53, TP53I13, TP53I3, TP53INP1, TP53RK, TPBG, TPCN1, TPD52, TPD52L1, TPD52L2, TPGS1, TPGS2, TPI1, TPK1, TPM1, TPM2, TPM3, TPMT, TPP2,
TPR, TPRA1, TPRKB, TPRN, TPT1, TRA2B, TRABD2A, TRADD, TRAF2, TRAF3, TRAF4, TRAF5, TRAF7, TRAK1, TRAK2, TRAM1, TRANK1, TRAP1, TRAPPC1, TRAPPC11, TRAPPC12, TRAPPC13, TRAPPC14, TRAPPC2, TRAPPC2B,
TRAPPC3, TRAPPC4, TRAPPC6A, TRAPPC8, TRAPPC9, TRBV20OR9-2, TRDMT1, TRERF1, TRHDE, TRIB1, TRIB3, TRIM11, TRIM14, TRIM16L, TRIM2, TRIM23, TRIM24, TRIM25, TRIM26, TRIM32, TRIM33, TRIM35, TRIM36, TRIM37, TRIM4,
TRIM41, TRIM45, TRIM46, TRIM47, TRIM52, TRIM55, TRIM59, TRIM65, TRIM68, TRIM7, TRIM9, TRIO, TRIOBP, TRIP10, TRIP11, TRIP13, TRIP4, TRIQK, TRIR, TRIT1, TRMO, TRMT11, TRMT112, TRMT1L, TRMT6,
TRMT61A, TRNAU1AP, TRNT1, TRPC1, TRPC4AP, TRPM3, TRPM7, TRPS1, TRUB1, TSACC, TSC1, TSC2, TSC22D1, TSC22D2, TSC22D4, TSEN15, TSEN34, TSEN54, TSG101, TSGA10, TSHR, TSLIG2, TSLIG3A, TSLIG3B, TSLIG3C,
TSN, TSNAXIP1, TSPAN10, TSPAN14, TSPAN19, TSPAN3, TSPAN31, TSPAN4, TSR1, TSR2, TSSC4, TSTD2, TTBK2, TTC1, TTC13, TTC16, TTC17, TTC19, TTC21A, TTC23, TTC23L, TTC31, TTC32, TTC33, TTC39B,
TTC39C, TTC6, TTC7A, TTC9C, TTI2, TTL, TTLL1, TTLL11, TTLL13, TTLL3, TTLL4, TTLL6, TTLL7, TTPA, TTPAL, TTYH3, TUBA1A, TUBA1B, TUBA1C, TUBA4A, TUBB, TUBB3, TUBB4B, TUBB6, TUBD1,
TUBG1, TUBG2, TUBGCP2, TUBGCP3, TUBGCP5, TUFM, TUFT1, TULP2, TULP3, TUSC1, TUT1, TUT7, TWF1, TWF2, TWIST1, TWSG1, TXLNG, TXN, TXNDC11, TXNDC12, TXNDC15, TXNDC16, TXNDC17, TXNDC9, TXNL1,
TXNL4B, TXNRD1, TXNRD2, TYMS, TYSND1, TYW1, TYW1B, TYW3, TZMP1, U2AF1L4, U2AF2, U2SURP, UACA, UBA1, UBA2, UBAC1, UBALD1, UBALD2, UBAP1, UBAP1L, UBAP2, UBAP2L, UBASH3B, UBB, UBC,
UBE2B, UBE2C, UBE2D1, UBE2D2, UBE2D3, UBE2E3, UBE2F, UBE2F-SCLY, UBE2G1, UBE2H, UBE2J1, UBE2K, UBE2L6, UBE2N, UBE2Q1, UBE2Q2, UBE2R2, UBE2V1, UBE2Z, UBE3A, UBE3C, UBE3D, UBE4A, UBE4B, UBFD1,
UBLCP1, UBN1, UBN2, UBOX5, UBP1, UBQLN1, UBR1, UBR5, UBR7, UBTD1, UBTD2, UBTF, UBXN1, UBXN2A, UBXN2B, UBXN4, UBXN8, UCHL3, UCHL5, UCK1, UFL1, UFM1, UFSP1, UGCG, UGDH,
UGGT1, UGGT2, UGP2, UGT1A6, UHMK1, UHRF2, UIMC1, ULK2, ULK4, UMAD1, UMPS, UNC119, UNC13B, UNC13D, UNC45A, UNC50, UNC5D, UNC79, UNC93B1, UNG, UNK, UNKL, UPF1, UPK1B, UPK2,
UPK3B, UPP1, UPP2, UPRT, UQCC1, UQCC3, UQCC4, UQCC5, UQCC6, UQCR11, UQCRC1, UQCRC2, UQCRQ, URB1, URGCP, URM1, UROS, USB1, USF1, USHBP1, USO1, USP10, USP14, USP15, USP18,
USP22, USP24, USP25, USP3, USP30, USP31, USP32, USP33, USP34, USP36, USP37, USP38, USP39, USP40, USP42, USP43, USP45, USP47, USP48, USP5, USP53, USP54, USP6NL, USP7, USP9X,
USPL1, UTP15, UTP23, UTP25, UTP3, UTP4, UTP6, UTRN, UVRAG, UVSSA, UXS1, VAC14, VAMP1, VAMP2, VAMP4, VANGL1, VAPA, VARS1, VARS2, VASH1, VASP, VAT1, VAV2, VAX1, VAX2,
VCAN, VCF1, VCL, VCP, VCPIP1, VCPKMT, VDAC1, VDAC3, VEGFA, VEPH1, VEZF1, VEZT, VGF, VGLL3, VGLL4, VHL, VILL, VIM, VIRMA, VKORC1, VLDLR, VMA12, VMA22, VMP1, VOPP1,
VPS11, VPS13A, VPS13B, VPS13C, VPS13D, VPS16, VPS18, VPS25, VPS26A, VPS26B, VPS26C, VPS28, VPS29, VPS35, VPS35L, VPS37A, VPS37C, VPS37D, VPS45, VPS4A, VPS50, VPS51, VPS54, VPS9D1, VRK2,
VRK3, VRTN, VSIG10, VSIG10L, VSTM2L, VTI1A, VTI1B, VTN, VWA7, VWDE, WAC, WARS1, WASHC5, WASL, WBP1, WBP2, WBP4, WDFY2, WDFY3, WDHD1, WDR12, WDR13, WDR20, WDR24, WDR25,
WDR26, WDR27, WDR3, WDR31, WDR33, WDR36, WDR37, WDR4, WDR41, WDR43, WDR44, WDR45, WDR45B, WDR48, WDR53, WDR54, WDR59, WDR5B, WDR62, WDR70, WDR73, WDR74, WDR75, WDR81, WDR82,
WDR86, WDR87, WDR89, WDR91, WDR93, WDR97, WEE1, WHAMM, WIPF1, WIPF2, WIPI2, WNK1, WNT11, WNT2B, WNT4, WNT7B, WNT9A, WRAP53, WRNIP1, WSB1, WSB2, WT1, WTAP, WTIP, WWC1,
WWC2, WWC3, WWTR1, XBP1, XIAP, XKR9, XPA, XPC, XPNPEP1, XPNPEP3, XPO1, XPO5, XPO7, XPOT, XPR1, XRCC1, XRCC3, XRCC5, XRCC6, XRN1, XRN2, XRRA1, XTBD1, XXYLT1, XYLB,
XYLT2, YAF2, YAP1, YARS1, YARS2, YBEY, YBX1, YBX3, YEATS4, YES1, YIF1A, YIF1B, YIPF2, YIPF3, YIPF6, YKT6, YME1L1, YOD1, YTHDC1, YTHDF2, YTHDF3, YWHAB, YWHAE, YWHAG, YWHAQ,
YWHAZ, YY1, YY1AP1, ZBBX, ZBED11, ZBED4, ZBED5, ZBED8, ZBED8L, ZBTB1, ZBTB11, ZBTB12, ZBTB20, ZBTB26, ZBTB3, ZBTB33, ZBTB35, ZBTB37, ZBTB38, ZBTB4, ZBTB41, ZBTB44, ZBTB45, ZBTB5, ZBTB6,
ZBTB7A, ZBTB8A, ZC2HC1A, ZC3H10, ZC3H12A, ZC3H15, ZC3H3, ZC3H4, ZC3H6, ZC3H7A, ZC3H7B, ZC3H8, ZC3HAV1L, ZCCHC10, ZCCHC2, ZCCHC7, ZCWPW1, ZCWPW2, ZDHHC17, ZDHHC2, ZDHHC24, ZDHHC4, ZDHHC5, ZDHHC6, ZDHHC7,
ZEB1, ZEB2, ZFAND1, ZFAND3, ZFAND4, ZFAND5, ZFAND6, ZFAT, ZFC3H1, ZFHX2, ZFHX3, ZFP1, ZFP14, ZFP36, ZFP36L1, ZFP37, ZFP91, ZFP91-CNTF, ZFR, ZFTRAF1, ZFX, ZFYVE1, ZFYVE16, ZFYVE19, ZFYVE21,
ZFYVE27, ZFYVE28, ZFYVE9, ZGPAT, ZHX1, ZHX1-C8orf76, ZHX2, ZHX3, ZIC2, ZIC5, ZKSCAN1, ZKSCAN2, ZKSCAN5, ZKSCAN8, ZMIZ1, ZMPSTE24, ZMYM2, ZMYM5, ZMYM6, ZMYND11, ZMYND12, ZMYND15, ZMYND19, ZMYND8, ZNF112,
ZNF114, ZNF12, ZNF140, ZNF143, ZNF146, ZNF17, ZNF174, ZNF18, ZNF180, ZNF181, ZNF189, ZNF19, ZNF195, ZNF2, ZNF200, ZNF205, ZNF207, ZNF212, ZNF213, ZNF217, ZNF224, ZNF227, ZNF232, ZNF236, ZNF248,
ZNF25, ZNF250, ZNF251, ZNF254, ZNF260, ZNF263, ZNF267, ZNF274, ZNF276, ZNF277, ZNF280C, ZNF280D, ZNF281, ZNF283, ZNF285, ZNF286A, ZNF292, ZNF296, ZNF3, ZNF300, ZNF302, ZNF319, ZNF324, ZNF335, ZNF337,
ZNF33A, ZNF343, ZNF346, ZNF354A, ZNF354B, ZNF362, ZNF365, ZNF367, ZNF383, ZNF384, ZNF385A, ZNF385C, ZNF394, ZNF396, ZNF397, ZNF398, ZNF41, ZNF410, ZNF417, ZNF419, ZNF425, ZNF436, ZNF449, ZNF45, ZNF451,
ZNF460, ZNF461, ZNF473, ZNF48, ZNF484, ZNF487, ZNF490, ZNF496, ZNF497, ZNF500, ZNF511, ZNF511-PRAP1, ZNF514, ZNF517, ZNF524, ZNF526, ZNF527, ZNF546, ZNF561, ZNF564, ZNF565, ZNF567, ZNF57, ZNF574, ZNF575,
ZNF576, ZNF579, ZNF580, ZNF581, ZNF584, ZNF585B, ZNF587B, ZNF589, ZNF592, ZNF598, ZNF605, ZNF609, ZNF621, ZNF622, ZNF624, ZNF627, ZNF629, ZNF638, ZNF639, ZNF644, ZNF652, ZNF654, ZNF655, ZNF664, ZNF668,
ZNF670, ZNF670-ZNF695, ZNF672, ZNF674, ZNF684, ZNF687, ZNF689, ZNF692, ZNF696, ZNF697, ZNF699, ZNF70, ZNF703, ZNF704, ZNF706, ZNF707, ZNF708, ZNF709, ZNF711, ZNF713, ZNF714, ZNF746, ZNF75D, ZNF76, ZNF764,
ZNF768, ZNF770, ZNF774, ZNF775, ZNF777, ZNF780A, ZNF780B, ZNF786, ZNF787, ZNF789, ZNF79, ZNF791, ZNF800, ZNF821, ZNF827, ZNF830, ZNF839, ZNF84, ZNF843, ZNF860, ZNF865, ZNF875, ZNF92, ZNFX1, ZNHIT1,
ZNHIT6, ZNRD2, ZNRF2, ZRANB3, ZSCAN2, ZSCAN22, ZSCAN25, ZSCAN26, ZSCAN32, ZSCAN9, ZSWIM1, ZSWIM3, ZSWIM4, ZSWIM6, ZSWIM7, ZSWIM9, ZWILCH, ZWINT, ZYX, ZZEF1, ZZZ3
